Organism: Macaca mulatta
Source: Gene Ontology annotations
Aspect: biological process
Evidence codes: IEA electronic annotation

Genes annotated directly (3):
- INSM1 (INSM transcriptional repressor 1): involved in, IEA
- CD34 (CD34 molecule): involved in, IEA
- NEUROG3 (neurogenin 3): involved in, IEA

GO term: transdifferentiation
The conversion of a differentiated cell of one fate into a differentiated cell of another fate without first undergoing cell division or reversion to a more primitive or stem cell-like fate.
Identifier: GO:0060290
Parent terms: is a cell differentiation
